# LINC01428

Organism: Homo sapiens
Source: Enrichr library lncHUB lncRNA Co-Expression
Set type: genes whose expression correlates most with the named gene across public RNA-seq samples
Resource: https://amp.pharm.mssm.edu/lnchub/

Genes (100):
- ACAD11 (acyl-CoA dehydrogenase family member 11)
- ACADL (acyl-CoA dehydrogenase long chain)
- AGBL3 (AGBL carboxypeptidase 3)
- ALPK2 (alpha kinase 2)
- ANGPTL4 (angiopoietin like 4)
- ANKRD33B (ankyrin repeat domain 33B)
- ANXA4 (annexin A4)
- ARHGAP42 (Rho GTPase activating protein 42)
- ASPA (aspartoacylase)
- AVPR1B (arginine vasopressin receptor 1B)
- BIVM (basic, immunoglobulin-like variable motif containing)
- BKGD (beta-keto-L-gulonate decarboxylase)
- BNIP3 (BCL2 interacting protein 3)
- BNIP3L (BCL2 interacting protein 3 like)
- C5orf15 (chromosome 5 open reading frame 15)
- CDH6 (cadherin 6)
- CDK18 (cyclin dependent kinase 18)
- CLEC18A (C-type lectin domain family 18 member A)
- CLEC18B (C-type lectin domain family 18 member B)
- CLEC18C (C-type lectin domain family 18 member C)
- CNDP2 (carnosine dipeptidase 2)
- COL23A1 (collagen type XXIII alpha 1 chain)
- COXFA4L2 (cytochrome c oxidase hypoxia associated subunit FA4L2)
- CRYZ (crystallin zeta)
- CUBN (cubilin)
- CYP2J2 (cytochrome P450 family 2 subfamily J member 2)
- DAB2 (DAB adaptor protein 2)
- EGLN3 (egl-9 family hypoxia inducible factor 3)
- ENPEP (glutamyl aminopeptidase)
- ENPP3 (ectonucleotide pyrophosphatase/phosphodiesterase 3)
- ESM1 (endothelial cell specific molecule 1)
- FAM149A (family with sequence similarity 149 member A)
- FBXL5 (F-box and leucine rich repeat protein 5)
- FBXO16 (F-box protein 16)
- FBXO17 (F-box protein 17)
- FLT1 (fms related receptor tyrosine kinase 1)
- FOXJ3 (forkhead box J3)
- GAL3ST1 (galactose-3-O-sulfotransferase 1)
- GALNT14 (polypeptide N-acetylgalactosaminyltransferase 14)
- GIT2 (GIT ArfGAP 2)
- HAVCR1 (hepatitis A virus cellular receptor 1)
- HILPDA (hypoxia inducible lipid droplet associated)
- HPCAL1 (hippocalcin like 1)
- INSIG2 (insulin induced gene 2)
- INSR (insulin receptor)
- KANSL1L (KAT8 regulatory NSL complex subunit 1 like)
- KDR (kinase insert domain receptor)
- KRABD3 (KRAB domain containing 3)
- KSR1 (kinase suppressor of ras 1)
- LEPROTL1 (leptin receptor overlapping transcript like 1)
- LRP2 (LDL receptor related protein 2)
- MYOCOS (myocilin opposite strand)
- NPHP3-ACAD11 (NPHP3-ACAD11 readthrough (NMD candidate))
- NPR3 (natriuretic peptide receptor 3)
- NRP1 (neuropilin 1)
- PFKP (phosphofructokinase, platelet)
- PHKA2 (phosphorylase kinase regulatory subunit alpha 2)
- PLEKHA1 (pleckstrin homology domain containing A1)
- PLIN2 (perilipin 2)
- POFUT4 (protein O-fucosyltransferase 4)
- PRKAA2 (protein kinase AMP-activated catalytic subunit alpha 2)
- PTER (phosphotriesterase related)
- RBP5 (retinol binding protein 5)
- RHOBTB1 (Rho related BTB domain containing 1)
- SEC14L6 (SEC14 like lipid binding 6)
- SEMA5B (semaphorin 5B)
- SLC15A4 (solute carrier family 15 member 4)
- SLC16A12 (solute carrier family 16 member 12)
- SLC16A4 (solute carrier family 16 member 4)
- SLC17A3 (solute carrier family 17 member 3)
- SLC17A4 (solute carrier family 17 member 4)
- SLC22A2 (solute carrier family 22 member 2)
- SLC22A5 (solute carrier family 22 member 5)
- SLC23A3 (solute carrier family 23 member 3)
- SLC28A1 (solute carrier family 28 member 1)
- SLC2A5 (solute carrier family 2 member 5)
- SLC37A4 (solute carrier family 37 member 4)
- SLC3A1 (solute carrier family 3 member 1)
- SLC47A1 (solute carrier family 47 member 1)
- SLC5A10 (solute carrier family 5 member 10)
- SLC6A13 (solute carrier family 6 member 13)
- SLC6A3 (solute carrier family 6 member 3)
- SLCO4C1 (solute carrier organic anion transporter family member 4C1)
- SMPDL3A (sphingomyelin phosphodiesterase acid like 3A)
- TAL2 (TAL bHLH transcription factor 2)
- TCN2 (transcobalamin 2)
- TLR3 (toll like receptor 3)
- TM4SF18 (transmembrane 4 L six family member 18)
- TMCC1 (transmembrane and coiled-coil domain family 1)
- TMEM140 (transmembrane protein 140)
- TMEM176A (transmembrane protein 176A)
- TMEM37 (transmembrane protein 37)
- TNFAIP6 (TNF alpha induced protein 6)
- TNIP1 (TNFAIP3 interacting protein 1)
- TSPAN12 (tetraspanin 12)
- UBA5 (ubiquitin like modifier activating enzyme 5)
- UGT2A3 (UDP glucuronosyltransferase family 2 member A3)
- VCAM1 (vascular cell adhesion molecule 1)
- ZNF320 (zinc finger protein 320)
- ZNF395 (zinc finger protein 395)
